Transcription factor: SETDB1 (SET domain bifurcated histone lysine methyltransferase 1)
Species: Homo sapiens
Database: ChEA3 tissue library, cervix
Content: genes co-expressed with the factor in samples of this tissue

Co-expressed genes (300):
GNAL, GRAMD1B, METTL25B, KLHL35, GTF2IRD1, TRIP13, PCID2, WWC1, CUL4A, GP1BA, CLK3, MCF2L, EXOC3, BAG1, OSBPL10, LAGE3P1, TMEM120B, ERGIC1, ANKLE2, RCCD1, KIAA1549, ITPRIP, ADARB2, BRD9, SPDYE2B,
BACE2, CSNK1E, OLFM1, SVOPL, KRT8P29, PHF10, PLCD3, GSE1, MTUS2, TARS2, PRR3, ALG1L13P, ITIH1, BTF3P6, PLCB4, C10orf62, ISG20L2, INF2, COQ6, CASP9, KLHL25, SPECC1, SLC23A1, KRABD2, NDUFB8P2,
HNRNPA3P9, ANK1, TBXT, CBX5, SPATA31G1, COLEC11, COBL, PMS2CL, PI4K2A, SCN3B, KLB, MOCOS, EARS2, MED28P1, RPL31P52, CPA4, FMNL1, TUBD1, VPS4A, SLC8A3, CYFIP2, PLEKHH1, FOXC2, TCIM, RP11-529F4.1,
PRKCE, URB2, MYPN, MGAT4C, DENND1A, TBC1D8, RP11-49I11.2, RP11-462D18.2, MTRNR2L11, CRB2, FHL2, SPCS2P3, AVPI1, LY6G5B, POLR3D, METRNL, CENATAC, COL25A1, SPATA32, CCDC38, COG1, ADAMTSL4, RP11-430C7.2, MKI67P1, NIT1,
CMIP, AK3P5, FNDC7, SLC9A5, IGSF23, ADCK1, QRFP, PHGDH, CABLES2, LINC02693, RPTOR, SCARA5, RP11-397P13.6, RP11-739N20.3, BBS1, CLTCL1, RAPSN, GSTO2, TSLIG2, CFAP74, DUSP4, FOXL1, SLC7A2, JADE2, MATN4,
VN1R2, LPCAT1, GPR151, SART3, SFSWAP, ITIH2, ASCC1, EDC3, ATG12P2, RP13-672B3.5, TBL1X, SLCO4A1, SLC6A13, CELA2B, RILPL1, GNAI2P2, RP11-546B8.6, RP11-712L6.8, RP11-849F2.7, AOC2, TMBIM7P, CH17-124M20.1, ANXA9, YARS1, RABL2B,
SDHA, KATNB1, CNTN2, CFAP263, PHOX2B, BLTP3A, RP11-391L3.5, RPL37, AC073072.6, PROZ, COX6B2, FCAMR, ZDHHC11, NCAPD3, BNIPL, PMFBP1, EIF3F, ZNF587P1, CFAP141, RP11-179H18.8, RPL7P35, ZDHHC11B, SLC22A5, MRPL24, OR2AE1,
TP53TG5, LUZP2, SLCO1C1, TUBGCP4, RP11-59D5__B.3, RP11-618M23.1, ASB11, FCF1P6, PFKM, URB1, SSU72, PPP1R1C, RFWD3, AC133644.3, PRR13P4, ANKLE1, TMEM190, GCNT7, EPB41L4A, AFAP1, TPRKBP1, ALX4, PRKCZ, RP11-255B23.1, BRPF1,
AC073657.1, COP1P1, AKR1B1P6, VEGFA, ASS1P5, SUB1P4, CENPL, TPPP, SNRNP200, TKTL2, VPS33B, RP5-1099C19.2, AL590762.6, ARHGEF16, RBPJL, CDYL2, ALPL, MRPS30, NECTIN4-AS1, CARD14, CAND2, ADARB1, ELP2, GUCY2EP, LOC102724594,
GHSR, RPS6KL1, FNDC9, RCC2P8, SMUG1, PSMD10P1, CPS1, SHMT2, GCN1, TRMT10B, METTL15P1, ITGB1BP2, TRIM24, GPR143, RP4-597N16.1, KRT18P35, MYC, RP11-294L11.1, RP11-681L4.2, RP11-713C19.1, SLC26A5, P4HTM, BIRC7, UCN2, RP11-1167A19.6,
GNAT1, GPRC5D, PCDH17, BRD4, MCCD1, RPSAP67, AACSP1, AC010970.2, MROH2A, GARIN2, RP5-930J4.5, RP11-270F18.2, FAM86C2P, BICD1P1, DUXAP6, CTD-2010I16.1, ZNF789, BCAR3, PPARGC1B, PRUNE1, SOWAHD, SPINK4, RP11-365D23.2, AIF1L, CELA2A,
ABCG8, CTC-311G1.1, RP11-639E23.1, CDHR5, COL9A3, RNASE10, TRAIP, RPL32P3, CSGALNACT1, ZNF346, RFT1, OR11M1P, RP11-313H3.1, FAM117B, ODF4, WDR55, CTC-311G1.2, DNAJB7, KATNAL2, THEMIS3P, SH3RF3, AC020550.7, RP11-407N17.2, OTP, LRGUK
